Organism: Homo sapiens
Source: Enrichr library MAGMA Drugs and Diseases
Set type: genes mapped to variants associated with a trait
Resource: https://github.com/nybell/drugsets/tree/main/DATA/GENESETS

Genes (13):
- PDE3A (phosphodiesterase 3A)
- VEGFA (vascular endothelial growth factor A)
- CYP2C9 (cytochrome P450 family 2 subfamily C member 9)
- ALDH1A1 (aldehyde dehydrogenase 1 family member A1)
- THBD (thrombomodulin)
- CYP2D6 (cytochrome P450 family 2 subfamily D member 6 (gene/pseudogene))
- CYP2C19 (cytochrome P450 family 2 subfamily C member 19)
- CYP1A2 (cytochrome P450 family 1 subfamily A member 2)
- CYP3A4 (cytochrome P450 family 3 subfamily A member 4)
- CYP3A5 (cytochrome P450 family 3 subfamily A member 5)
- CSF2 (colony stimulating factor 2)
- PDE3B (phosphodiesterase 3B)
- TSHR (thyroid stimulating hormone receptor)

Gene list: Cilostazol
